# alpha-galactosidase activity

Organism: Sus scrofa
Source: Gene Ontology annotations
Aspect: molecular function
Evidence codes: IBA biological aspect of ancestor; IEA electronic annotation

Catalysis of the hydrolysis of terminal, non-reducing alpha-D-galactose residues in alpha-D-galactosides, including galactose oligosaccharides, galactomannans and galactolipids.

Genes annotated directly (3):
- GLA (galactosidase alpha): enables, IEA; IBA
- MYORG (myogenesis regulating glycosidase): enables, IEA
- NAGA (alpha-N-acetylgalactosaminidase): enables, IBA

Identifier: GO:0004557
Synonyms: melibiase activity
Parent terms: is a galactosidase activity
